# EM-2

Organism: Homo sapiens
Source: Harmonizome dataset COSMIC Cell Line Gene Mutation Profiles
Set type: cell line
Association: gene-cell line associations by mutation of gene in cell line
Measurement: gene mutation by data aggregation

disease: leukemia, chronic myeloid (Cell Line Ontology, CLO_0002922)

Genes (367):
SSC5D, TTLL2, ANKRD45, SUFU, SHANK2, IL12RB1, SH3BP5L, USP14, AKR1B15, SIGLEC16, HPSE2, BCDIN3D, SOCS6, SASH1, THOP1, QSOX1, MTUS2, MRPL28, TLR4, MVD, GAS7, AMOTL1, SLIT2, LMOD3, TRIML1,
MAOA, EFNB2, SELE, KIR3DL2, POLR1C, CD22, SEC14L5, ABCA8, PFKFB1, ADAM7, WDR7, RP1, PTPRC, CRISPLD1, PER3, LCN1, LUC7L2, CMAHP, ZNF500, CSHL1, SLC26A8, DPP8, PCDHB7, PCDHGA6, MAST4,
NRAP, OR2T12, ADGRB2, MOB3A, KCNA2, BRD2, ZNF586, KIF21A, SOBP, TERT, THSD4, ABCC11, TRMT2A, MTTP, ARAP1, SETD2, PTHLH, COL11A2, PTX4, MUC16, CPAMD8, PPP1R12C, ADGRV1, ZNF480, CACNA1B,
DLG4, POTEF, RAET1G, KATNIP, CLDN11, CNR2, NUP62, MCM4, UBXN2B, TANC1, ECM2, INTS11, SMARCC1, ZNF562, DSG1, ARFGEF3, ACTC1, SUPT3H, BIRC6, FAM185A, BDP1, HTT, MYO6, TNNI3, GLTP,
CCDC66, ELAC1, DOT1L, KMT2A, EFCAB5, DST, CUBN, FHL5, CDH22, HPGDS, CRTAC1, ZNF628, TRAPPC10, PCDHB12, DGKI, SLC13A2, IFNGR1, B4GALNT2, NBEA, ASXL1, PCDH15, MS4A10, ZDBF2, SPIRE1, IFITM2,
ANKFY1, IL22RA2, NCF2, PKD1L2, MIPEP, FBXO38, MUC21, CYP2F1, KDM7A, TBX18, SF3A3, DZANK1, ACTL6A, CSMD1, CBX3, FAP, QSER1, DAGLB, KRTAP4-2, HTRA1, TSLIG3C, ZNF225, MYO5C, ROBO2, PLPP4,
ANKRD24, ALPK2, DIP2C, RAB2B, ST6GALNAC3, PXDN, HYDIN, MED12L, TEX15, OR52N2, SPINK5, HCLS1, LMBR1, CAMTA1, CARD11, PUM3, CFAP46, ZDHHC6, MUC5AC, INO80D, VWA3A, APOC4, KRT20, PKHD1, KRTAP19-3,
FANK1, SMC5, ARFGAP2, CDYL2, ZIM2, UGT2B7, RYR1, NBPF10, MSX1, HGFAC, TPP2, GNAS, KCNJ3, HAUS8, ATAD2B, LRPPRC, KEL, CLRN1, TDRD6, PPEF2, HBS1L, GUSB, OSBPL9, MED23, DNAH6,
SELENOM, PLK1, CACNG4, IL4I1, MUC6, CNGB3, KCTD20, PPM1H, MTSS1, SQOR, PARP4, LRP1, DDX42, PRR12, GP2, VCF2, PRDM2, ZC3H6, CIBAR2, NOP10, GLP1R, PLXNA4, WIZ, CYP4F8, PAIP1,
COL10A1, SMYD4, SUSD5, SUPT16H, KRTAP16-1, TP53, REPS2, CDKL3, REXO1, TTN, DCX, SRC, TROAP, KRT84, RPL17P39, ACVR2B, PCDH7, ZNF16, COL5A3, SLC22A10, KRT75, TMEM132A, SLC5A10, SLC35C1, COL4A5,
FREM2, GORASP1, ABCB11, MUC17, AQP8, TELO2, DNAH5, GDAP1, CLASP2, PEG3, SCEL, ZNF248, LOXL1, LOXL2, F11, TNRC6C, FBXL19, TECTA, APOL3, FRAS1, KPNA7, CELSR2, TFCP2L1, PMM2, MAP1A,
SCN10A, APBB1, ACVR1, PACSIN3, BMP4, COLQ, OR11H6, DCLK3, HSPG2, GJD4, KDELR3, CHMP1B, SSX4, CYP2A7, MAGI1, HOXB3, RFPL4B, CHST15, ERMP1, ACSL6, PXN, CNTNAP4, EGF, CTU2, SALL1,
MGST2, NWD1, SLC6A1, VPS37C, JUP, CHRNG, ACACA, HAL, RTKN2, TENM4, KRT72, UMODL1, ZNF730, CNTN3, FARP1, SRP68, DCP1B, LGALS4, DLC1, MICALL2, OR4A13P, THSD7B, PPHLN1, CASS4, MYLK2,
EOMES, BTBD7, SULF2, FAM135A, DTX1, ST6GALNAC1, AHCTF1, SLC17A1, MTOR, CYP51A1, AXDND1, ECM1, ADAMTSL2, ZNF396, DPP6, SETDB2, SEC63, HAS2, NLRP9, IBTK, ZFP30, ZNF746, NPFFR2, SPEG, MPHOSPH10,
COLEC11, JAK1, MUC5B, CD47, DYNC2I1, SMC3, COG3, HNRNPA2B1, TRIOBP, DOCK1, NLRP6, ALMS1, PALM, CCL13, F2RL3, NAT10, RYR2
